catalytic step 1 spliceosome
Homo sapiens, Gene Ontology annotations

A spliceosomal complex that is formed by the displacement of the two snRNPs from the precatalytic spliceosome; three snRNPs including U5 remain associated with the mRNA. This complex, sometimes called the activated spliceosome, is the catalytically active form of the spliceosome, and includes many proteins in addition to those found in the associated snRNPs.

Identifier: GO:0071012
Synonyms: activated spliceosome
Parent terms: is a spliceosomal complex; is a catalytic complex
Child terms with annotated genes: U2-type catalytic step 1 spliceosome (67)
Aspect: cellular component
Evidence codes: EXP inferred from experiment

Genes annotated directly (1):
- CCDC12 (coiled-coil domain containing 12): part of, EXP PMID:42486102

Further genes annotated to more specific terms (67):
- AQR (aquarius intron-binding spliceosomal factor)
- BCAS2 (BCAS2 pre-mRNA processing factor)
- BUD13 (BUD13 spliceosome associated protein)
- BUD31 (BUD31 spliceosome associated protein)
- CACTIN (cactin, spliceosome C complex subunit)
- CASC3 (CASC3 exon junction complex subunit)
- CDC40 (cell division cycle 40)
- CDC5L (cell division cycle 5 like)
- CIRSR (corepressor of RBPJ and splicing regulator)
- CRNKL1 (crooked neck pre-mRNA splicing factor 1)
- CWC15 (CWC15 spliceosome associated protein)
- CWC22 (CWC22 spliceosome associated protein)
- CWC25 (CWC25 spliceosome associated protein)
- DHX16 (DEAH-box helicase 16)
- DHX38 (DEAH-box helicase 38)
- DHX8 (DEAH-box helicase 8)
- EFTUD2 (elongation factor Tu GTP binding domain containing 2)
- EIF4A3 (eukaryotic translation initiation factor 4A3)
- FAM32A (family with sequence similarity 32 member A)
- FRG1 (FSHD region gene 1)
- ISY1 (ISY1 spliceosome associated protein)
- KIN (Kin17 DNA and RNA binding protein)
- MAGOH (mago homolog, exon junction complex subunit)
- MAGOHB (mago homolog B, exon junction complex subunit)
- PHF5A (PHD finger protein 5A)
- PLRG1 (pleiotropic regulator 1)
- PPIE (peptidylprolyl isomerase E)
- PPIL1 (peptidylprolyl isomerase like 1)
- PPIL2 (peptidylprolyl isomerase like 2)
- PPIL4 (peptidylprolyl isomerase like 4)
- PPWD1 (peptidylprolyl isomerase domain and WD repeat containing 1)
- PRKRIP1 (PRKR interacting protein 1)
- PRPF19 (pre-mRNA processing factor 19)
- PRPF8 (pre-mRNA processing factor 8)
- PSME3IP1 (proteasome activator subunit 3 interacting protein 1)
- RBM22 (RNA binding motif protein 22)
- RBM8A (RNA binding motif protein 8A)
- RBMX2 (RNA binding motif protein X-linked 2)
- SF3A1 (splicing factor 3a subunit 1)
- SF3A2 (splicing factor 3a subunit 2)
- SF3A3 (splicing factor 3a subunit 3)
- SF3B1 (splicing factor 3b subunit 1)
- SF3B2 (splicing factor 3b subunit 2)
- SF3B3 (splicing factor 3b subunit 3)
- SF3B4 (splicing factor 3b subunit 4)
- SF3B5 (splicing factor 3b subunit 5)
- SF3B6 (splicing factor 3b subunit 6)
- SLU7 (spliceosome associated SLU7)
- SNIP1 (Smad nuclear interacting protein 1)
- SNRNP200 (small nuclear ribonucleoprotein U5 subunit 200)
- SNRNP40 (small nuclear ribonucleoprotein U5 subunit 40)
- SNRPA1 (small nuclear ribonucleoprotein polypeptide A')
- SNRPB (small nuclear ribonucleoprotein polypeptides B and B1)
- SNRPB2 (small nuclear ribonucleoprotein polypeptide B2)
- SNRPD1 (small nuclear ribonucleoprotein D1 polypeptide)
- SNRPD2 (small nuclear ribonucleoprotein D2 polypeptide)
- SNRPD3 (small nuclear ribonucleoprotein D3 polypeptide)
- SNRPE (small nuclear ribonucleoprotein polypeptide E)
- SNRPF (small nuclear ribonucleoprotein polypeptide F)
- SNRPG (small nuclear ribonucleoprotein polypeptide G)
- SNW1 (SNW domain containing 1)
- SRRM1 (serine and arginine repetitive matrix 1)
- SRRM2 (serine/arginine repetitive matrix 2)
- SYF2 (SYF2 pre-mRNA splicing factor)
- WDR70 (WD repeat domain 70)
- XAB2 (XPA binding protein 2)
- YJU2 (YJU2 splicing factor homolog)
